Organism: Homo sapiens
Source: Enrichr library BioPlanet 2019
Set type: genes taking part in a curated pathway
Resource: https://tripod.nih.gov/bioplanet/

Genes (14):
- ARRB1 (arrestin beta 1)
- GNAT1 (G protein subunit alpha transducin 1)
- GNB1 (G protein subunit beta 1)
- GNGT2 (G protein subunit gamma transducin 2)
- GRK1 (G protein-coupled receptor kinase 1)
- GUCA1A (guanylate cyclase activator 1A)
- PDE6A (phosphodiesterase 6A)
- PDE6B (phosphodiesterase 6B)
- PDE6G (phosphodiesterase 6G)
- RCVRN (recoverin)
- RHO (rhodopsin)
- SAG (S-antigen visual arrestin)
- SLC25A18 (solute carrier family 25 member 18)
- SLC25A22 (solute carrier family 25 member 22)

Gene list: Visual signal transduction
